Neuronal apoptosis-related diseases
Homo sapiens, miEAA, MNDR precursor

microRNAs (4):
hsa-mir-23b, hsa-mir-27b, hsa-mir-27a, hsa-mir-23a
